Organism: Homo sapiens
Source: Enrichr library Virus-Host PPI P-HIPSTer 2020
Set type: human proteins that interact, or are predicted to interact, with a virus or viral protein
Resource: http://phipster.org/

Genes (38):
- BRCA1 (BRCA1 DNA repair associated)
- GRB2 (growth factor receptor bound protein 2)
- TP53 (tumor protein p53)
- VARS1 (valyl-tRNA synthetase 1)
- BAG3 (BAG cochaperone 3)
- YWHAB (tyrosine 3-monooxygenase/tryptophan 5-monooxygenase activation protein beta)
- CTNNB1 (catenin beta 1)
- STAT1 (signal transducer and activator of transcription 1)
- CDK2 (cyclin dependent kinase 2)
- LILRB1 (leukocyte immunoglobulin like receptor B1)
- SFN (stratifin)
- STAT3 (signal transducer and activator of transcription 3)
- ARHGEF4 (Rho guanine nucleotide exchange factor 4)
- CUL3 (cullin 3)
- ATM (ATM serine/threonine kinase)
- ELAVL1 (ELAV like RNA binding protein 1)
- SMAD3 (SMAD family member 3)
- YWHAZ (tyrosine 3-monooxygenase/tryptophan 5-monooxygenase activation protein zeta)
- YWHAE (tyrosine 3-monooxygenase/tryptophan 5-monooxygenase activation protein epsilon)
- ITGA4 (integrin subunit alpha 4)
- YWHAH (tyrosine 3-monooxygenase/tryptophan 5-monooxygenase activation protein eta)
- EGFR (epidermal growth factor receptor)
- FN1 (fibronectin 1)
- TERF2 (telomeric repeat binding factor 2)
- CD8A (CD8 subunit alpha)
- YWHAG (tyrosine 3-monooxygenase/tryptophan 5-monooxygenase activation protein gamma)
- RANBP9 (RAN binding protein 9)
- YWHAQ (tyrosine 3-monooxygenase/tryptophan 5-monooxygenase activation protein theta)
- CSNK2A1 (casein kinase 2 alpha 1)
- VHL (von Hippel-Lindau tumor suppressor)
- GSK3B (glycogen synthase kinase 3 beta)
- B2M (beta-2-microglobulin)
- ARRB2 (arrestin beta 2)
- TERF1 (telomeric repeat binding factor 1)
- VCAM1 (vascular cell adhesion molecule 1)
- HSPA4 (heat shock protein family A (Hsp70) member 4)
- SRC (SRC proto-oncogene, non-receptor tyrosine kinase)
- TAP2 (transporter 2, ATP binding cassette subfamily B member)

Set: Western equine encephalitis virus excised_polyprotein 1..742
